Organism: Drosophila melanogaster
Source: FlyEnrichr library GO Biological Process GeneRIF
Set type: genes linked to the term through PubMed papers that mention both

Genes (11):
- crb (crumbs)
- Egfr (Epidermal growth factor receptor)
- Idgf1 (Imaginal disc growth factor 1)
- Idgf2 (Imaginal disc growth factor 2)
- Idgf4 (Imaginal disc growth factor 4)
- Idgf6 (Imaginal disc growth factor 6)
- Mmp1 (Matrix metalloproteinase 1)
- Mmp2 (Matrix metalloproteinase 2)
- serp (serpentine)
- stac (staccato)
- tyn (trynity)

Set: tube development (GO:0035295)
